Compounds and their targets, Probes & Drugs
Organism: Homo sapiens

PD168059: CCNY (biochemical pActivity 7.11); CDK14 (biochemical pActivity 7.11)
PD167785: CCNY (biochemical pActivity 7.14); CDK14 (biochemical pActivity 7.14)
PD168094: CCNY (biochemical pActivity 7.17); CDK14 (biochemical pActivity 7.17)
PD167848: CCNY (biochemical pActivity 7.3); CDK14 (biochemical pActivity 7.3)
PD167802: CCNY (biochemical pActivity 7.39); CDK14 (biochemical pActivity 7.39)
PD168106: CCNY (biochemical pActivity 7.47); CDK14 (biochemical pActivity 7.47)
PD168112: CCNY (biochemical pActivity 7.57); CDK14 (biochemical pActivity 7.57)
PD168098: CCNY (biochemical pActivity 7.77); CDK14 (biochemical pActivity 7.77)
PD167854: CCNY (biochemical pActivity 7.85); CDK14 (biochemical pActivity 7.85)
PD168152: CCNY (biochemical pActivity 8.47); CDK14 (biochemical pActivity 8.47)
PD168080: CCNY (biochemical pActivity 8.59); CDK14 (biochemical pActivity 8.59)
PD168084: CCNY (biochemical pActivity 8.74); CDK14 (biochemical pActivity 8.74)
PD168154: CCNY (biochemical pActivity 9.1); CDK14 (biochemical pActivity 9.1)
AZD-4818: CCR1 (antagonist)
CCX354: CCR1 (antagonist)
AZD4818: CCR1 (antagonist; biochemical pActivity 8.3; drug target)
CCX-354: CCR1 (antagonist; cellular pActivity 8.55; drug target)
CHEMBL2180528: CCR1 (biochemical pActivity 6.26); KCNH2 (cellular pActivity 5.16)
BMS-457: CCR1 (biochemical pActivity 8.48)
banyu (I): CCR1 (cellular pActivity 5.72); CCR3 (inverse agonist; biochemical pActivity 8.4; cellular pActivity 8.64)
PD129726: CCR1 (cellular pActivity 6.44)
CCX-105: CCR1 (cellular pActivity 6.77)
PD242226: CCR1 (cellular pActivity 7.44)
A1B1 hydrochloride: CCR1 (cellular pActivity 7.76)
BMS-817399: CCR1 (modulator, antagonist; biochemical pActivity 7.6; cellular pActivity 8.26; drug target)
BI-6901: CCR10 (antagonist; biochemical pActivity 9.0; cellular pActivity 9.0)
AZD2423: CCR2 (allosteric modulator; biochemical pActivity 8.59)
MK-0812: CCR2 (antagonist)
JNJ-41443532: CCR2 (antagonist; biochemical pActivity 5.02; cellular pActivity 7.48; drug target)
CCR2-RA-[R]: CCR2 (antagonist; biochemical pActivity 5.3); CCR5 (cellular pActivity 6.15)
Teijin-lead_cmp_5: CCR2 (antagonist; biochemical pActivity 6.5; cellular pActivity 6.47)
RS 504393: CCR2 (antagonist; biochemical pActivity 6.7; cellular pActivity 6.35)
JNJ-27141491: CCR2 (antagonist; biochemical pActivity 7.02); CCR9 (cellular pActivity 8.0)
INCB8761: CCR2 (antagonist; biochemical pActivity 8.28)
INCB3344: CCR2 (antagonist; biochemical pActivity 8.36); KCNH2 (biochemical pActivity 4.89)
PF-4136309: CCR2 (antagonist; biochemical pActivity 8.41; drug target); KCNH2 (biochemical pActivity 4.7)
INCB3284: CCR2 (antagonist; biochemical pActivity 8.43)
PF-04634817: CCR2 (antagonist; biochemical pActivity 8.43; drug target)
RS-136270: CCR2 (antagonist; biochemical pActivity 8.5)
BMS-741672: CCR2 (antagonist; biochemical pActivity 9.4; drug target); CCR5 (cellular pActivity 6.54)
